Organism: Homo sapiens
Source: Harmonizome dataset HMDB Metabolites of Enzymes
Set type: metabolite
Association: protein-metabolite associations by manual literature curation
Measurement: association by literature curation

Genes (34):
LIPG, CPT1A, DGAT1, LIPF, PNPLA3, DGAT2, MOGAT2, MOGAT1, PNLIPRP1, CEL, APOB, CD36, P4HB, PNPLA4, PLB1, LIPE, APOE, SLC27A1, LIPC, APOC3, CETP, CPT2, PNLIPRP2, LIPA, APOA5,
CPT1B, MOGAT3, APOA1, MGLL, LPL, MTTP, CES1, PNLIP, APOA4

Set: TG(24:1(15Z)/22:5(7Z,10Z,13Z,16Z,19Z)/20:2n6)
Link: http://www.hmdb.ca/metabolites/HMDB52352
